DENND1A (Homo sapiens): relations recorded in curated interaction databases

DENND1A interacts with AFDN (IntAct/BioGRID) [PMID 27173435]; AGAP1 (IntAct/BioGRID) [PMID 27173435]; AHCY (IntAct) [PMID 28877994]; AMPH (HPRD) [PMID 17762867]; ANAPC15 (IntAct/BioGRID) [PMID 26496610]; ANKRD34A (IntAct/BioGRID) [PMID 27173435]; AP2B1 (BioGRID) [PMID 34079125]; AP2M1 (HPRD) [PMID 17762867]; ARF1 (BioGRID) [PMID 33443570]; ARF4 (BioGRID) [PMID 33443570]; ARF5 (BioGRID) [PMID 33443570]; ATG9A (BioGRID) [PMID 34369648]; ATL2 (IntAct/BioGRID) [PMID 26496610]; BIN1 (HPRD) [PMID 17762867]; C10orf88 (BioGRID) [PMID 33961781]; CAMSAP2 (IntAct/BioGRID) [PMID 27173435]; CBY1 (IntAct/BioGRID) [PMID 27173435]; CDC25B (IntAct/BioGRID) [PMID 27173435]; CDC25C (IntAct/BioGRID) [PMID 27173435]; CDC42 (BioGRID) [PMID 34133714]; CDK16 (IntAct/BioGRID) [PMID 27173435]; CGN (IntAct/BioGRID) [PMID 27173435]; CHEK1 (IntAct/BioGRID) [PMID 27173435]; CLTA (BioGRID) [PMID 34079125]; CLTB (IntAct/BioGRID) [PMID 26496610].
DENND1A interacts with CLTC (IntAct/BioGRID) [PMID 26496610]; CTTN (IntAct) [PMID 28877994]; DCLK1 (IntAct/BioGRID) [PMID 27173435]; DENND4A (IntAct/BioGRID) [PMID 27173435]; DENND4C (IntAct/BioGRID) [PMID 27173435]; DEPDC1B (IntAct/BioGRID) [PMID 27173435]; EDC3 (IntAct/BioGRID) [PMID 27173435]; EIF4E2 (IntAct/BioGRID) [PMID 27173435]; EPN1 (HPRD) [PMID 17762867]; EPS15 (HPRD) [PMID 17762867]; ESR1 (IntAct/BioGRID) [PMID 31527615]; FAM110A (IntAct/BioGRID) [PMID 27173435]; FAM110B (IntAct/BioGRID) [PMID 27173435]; FAM53C (IntAct/BioGRID) [PMID 27173435]; GAB2 (IntAct/BioGRID) [PMID 27173435]; GAK (IntAct/BioGRID) [PMID 26496610]; GIGYF1 (IntAct/BioGRID) [PMID 27173435]; GIGYF2 (IntAct/BioGRID) [PMID 27173435]; GTSE1 (IntAct/BioGRID) [PMID 26496610]; HDAC4 (IntAct/BioGRID) [PMID 27173435]; HDAC7 (IntAct/BioGRID) [PMID 27173435]; HDLBP (BioGRID) [PMID 36244648]; HNF4A (BIND) [PMID 14988562]; HNRNPL (BioGRID) [PMID 28611215]; INPP5E (IntAct/BioGRID) [PMID 27173435].
DENND1A interacts with KCTD3 (IntAct/BioGRID) [PMID 27173435]; KIF13B (IntAct/BioGRID) [PMID 27173435]; KIF1B (IntAct/BioGRID) [PMID 27173435]; KIF1C (IntAct/BioGRID) [PMID 27173435]; KSR1 (IntAct/BioGRID) [PMID 27173435]; LARP1 (IntAct/BioGRID) [PMID 27173435]; LIMA1 (IntAct/BioGRID) [PMID 26496610, 27173435]; LPIN3 (IntAct/BioGRID) [PMID 27173435]; LRFN1 (IntAct/BioGRID) [PMID 27173435]; MAGI1 (IntAct/BioGRID) [PMID 27173435]; MAP3K21 (IntAct/BioGRID) [PMID 27173435]; MAPKAP1 (IntAct/BioGRID) [PMID 27173435]; MAST3 (IntAct/BioGRID) [PMID 27173435]; MELK (IntAct/BioGRID) [PMID 27173435]; NADK (IntAct/BioGRID) [PMID 27173435]; NAPA (IntAct) [PMID 28877994]; NAPG (IntAct) [PMID 28877994]; NAV1 (IntAct/BioGRID) [PMID 27173435]; NECAP1 (HPRD) [PMID 17762867]; NECAP2 (HPRD) [PMID 17762867]; NF1 (IntAct/BioGRID) [PMID 27173435]; OSBPL6 (IntAct/BioGRID) [PMID 27173435]; PCM1 (BioGRID) [PMID 34133714]; PHGDH (IntAct) [PMID 28877994]; PHLDB2 (IntAct/BioGRID) [PMID 27173435].
DENND1A interacts with PICALM (IntAct/BioGRID) [PMID 26496610]; PLEKHA5 (IntAct/BioGRID) [PMID 27173435]; PLEKHA7 (IntAct/BioGRID) [PMID 27173435, 28877994]; PPM1H (IntAct/BioGRID) [PMID 27173435]; PTPN13 (IntAct/BioGRID) [PMID 27173435]; PTPN14 (IntAct/BioGRID) [PMID 27173435]; RAB11FIP2 (IntAct/BioGRID) [PMID 27173435]; RAF1 (BioGRID) [PMID 36244648]; RALGPS2 (IntAct/BioGRID) [PMID 27173435]; RASAL2 (IntAct/BioGRID) [PMID 27173435]; RET (BioGRID) [PMID 34133714]; RPN1 (IntAct) [PMID 28877994]; RPRD1B (IntAct) [PMID 28877994]; RPSA (IntAct) [PMID 28877994]; RPTOR (IntAct/BioGRID) [PMID 27173435]; RRBP1 (IntAct) [PMID 28877994]; RSPRY1 (IntAct) [PMID 28877994]; RTKN (IntAct/BioGRID) [PMID 27173435]; SAFB (IntAct) [PMID 28877994]; SDC4 (IntAct) [PMID 28877994]; SEC13 (IntAct) [PMID 28877994]; SEC23A (IntAct) [PMID 28877994]; SEC23B (IntAct) [PMID 28877994]; SEC24C (IntAct) [PMID 28877994]; SEH1L (IntAct) [PMID 28877994].
DENND1A interacts with SEMA7A (IntAct) [PMID 28877994]; SEPHS1 (IntAct) [PMID 28877994]; SEPTIN2 (IntAct) [PMID 28877994]; SEPTIN7 (IntAct) [PMID 28877994]; SERPINH1 (IntAct) [PMID 28877994]; SET (IntAct) [PMID 28877994]; SETD1A (IntAct) [PMID 28877994]; SF1 (IntAct) [PMID 28877994]; SFN (IntAct/BioGRID) [PMID 36931259]; SFPQ (IntAct) [PMID 28877994]; SGF29 (IntAct) [PMID 28877994]; SGTA (IntAct) [PMID 28877994]; SH3BP4 (IntAct/BioGRID) [PMID 27173435]; SH3GL1 (IntAct) [PMID 28877994]; SH3KBP1 (IntAct) [PMID 28877994]; SH3PXD2A (IntAct/BioGRID) [PMID 27173435]; SH3RF3 (IntAct/BioGRID) [PMID 27173435]; SHKBP1 (IntAct) [PMID 28877994]; SIPA1L1 (IntAct/BioGRID) [PMID 27173435]; SIPA1L3 (IntAct) [PMID 28877994]; SLBP (IntAct) [PMID 28877994]; SMN1 (IntAct) [PMID 28877994]; SMN2 (IntAct) [PMID 28877994]; SMTN (IntAct) [PMID 28877994]; SNAP91 (HPRD) [PMID 17762867].
DENND1A interacts with SNRNP70 (IntAct) [PMID 28877994]; SNW1 (IntAct) [PMID 28877994]; SNX9 (IntAct) [PMID 28877994]; SORBS1 (IntAct) [PMID 28877994]; SORBS2 (IntAct) [PMID 28877994]; SPINT1 (IntAct) [PMID 28877994]; SPTAN1 (IntAct) [PMID 28877994]; SPTBN1 (IntAct) [PMID 28877994]; SQSTM1 (IntAct) [PMID 28877994]; SRC (IntAct) [PMID 28877994]; SRGAP2 (IntAct/BioGRID) [PMID 27173435]; SRRM2 (IntAct) [PMID 28877994]; SRRT (IntAct) [PMID 28877994]; SRSF12 (IntAct/BioGRID) [PMID 27173435]; SSR1 (IntAct) [PMID 28877994]; STARD13 (IntAct/BioGRID) [PMID 27173435]; STOML2 (IntAct) [PMID 28877994]; STON2 (IntAct) [PMID 28877994]; SYDE1 (IntAct/BioGRID) [PMID 27173435]; SYNJ1 (HPRD) [PMID 17762867]; TANC2 (IntAct/BioGRID) [PMID 27173435]; TBC1D25 (IntAct/BioGRID) [PMID 27173435]; TESK2 (IntAct/BioGRID) [PMID 27173435]; TIAM1 (IntAct/BioGRID) [PMID 27173435]; TOP3B (BioGRID) [PMID 35748872].
DENND1A interacts with USP21 (IntAct/BioGRID) [PMID 27173435]; VAMP5 (IntAct/BioGRID) [PMID 30833792]; XPO1 (BioGRID) [PMID 26673895]; YWHAB (IntAct/BioGRID) [PMID 24255178, 36931259]; YWHAE (IntAct/BioGRID) [PMID 35271311, 36931259]; YWHAG (IntAct/BioGRID) [PMID 36931259]; YWHAH (IntAct/BioGRID) [PMID 36931259]; YWHAQ (IntAct/BioGRID) [PMID 36931259]; YWHAZ (IntAct/BioGRID) [PMID 35271311, 36931259]; ZBTB21 (IntAct/BioGRID) [PMID 27173435]; ZDHHC5 (IntAct) [PMID 31402609]; ZNF638 (IntAct/BioGRID) [PMID 27173435].